Organism: Homo sapiens
Source: ChEA3 tissue library, lymphatic
Content: genes co-expressed with the factor in samples of this tissue

Co-expressed genes (300):
MGC2752, CFAP107, RBM22P2, RP11-566K19.12, LDHBP1, BEND2, RP11-209M4.1, AC012454.4, CFAP97D1, MRPS17P1, HYPK, AC073065.3, IGHVII-30-43, RPS2P45, RP11-809N15.3, CTC-539A10.7, AL354828.1, RP11-339B9.1, RP11-382D8.5, AC016712.1, RPL21P135, KCNA7, RP11-503N18.5, HAP1, CDHR4,
RP13-93L13.2, SLC19A4P, SAG, GOLGA6L1, PMCHL1, B3GNT6, LRRD1, SLC25A21, LIN28A, RP11-208P4.1, RP1-34L19.1, RPS6P20, CARM1LP, RP11-310N16.1, AC010886.2, SPATA31C1, MTND2P12, ATG10, HMGB1P39, MTFMT, NPAP1P3, RP11-820K3.2, AC110926.4, BNIP3P37, RP11-586D19.1,
AC019109.1, MOBP, AC074019.2, RP11-691N7.6, RP1-102G20.2, CRX, BOLL, RP5-837J1.1, ZNF90, RP11-486A14.1, TMPRSS11BNL, RIPPLY3, PAAF1, HMGB1P12, LRRC37A7P, RP11-1099M24.7, RP11-77H9.1, IGHVII-44-3, GFRAL, AC008686.1, ENSAP1, ST18, ZNF556, FRRS1L, IZUMO2,
PLA2G2C, NACA4P, MTND4P30, YWHAQP5, TSPAN10, PRR19, YWHAQP7, RHBG, CMB9-22P13.1, SERBP1P3, RP1-182O16.1, RP11-163E9.1, AC108039.1, AK7, RP11-365F18.3, NPM1P8, SLC28A2, UQCRHL, MS4A10, RP11-42O15.2, PTMAP2, P2RX5-TAX1BP3, CIBAR1P2, ATP1B4, KIF6,
DEGS2, UBE2HP1, AL353898.1, POU5F1B, XXBAC-BCX105G6.12, DIRAS2, RPL29P25, FBXO36, FRG2, AL928654.7, ACTG1P9, PCMTD1P2, RPL21P75, RP11-804M7.1, RP11-344H11.5, IZUMO1, HMGB1P21, BNIP3P28, ZFAND6P1, RP11-346I3.2, CCDC122, MKRN9P, AIMP1P1, RP11-270M14.1, RP3-340H11.2,
RP11-229P13.2, CTC-260F20.3, PRR23C, RIOK3P1, FSCN3, PPP5D1P, HSPD1P1, DISP2, NOS1, TARDBPP1, BSND, CACNG8, OPRD1, RPS15AP25, DDX50P1, CTC-543D15.1, GSDMA, SNX6P1, RP11-512F24.1, HSD17B13, FOXL2NB, FBXW10, RP11-153I24.5, MPLKIP, RPL7P54,
SLC35E3, TTC19, NANOG, ORC6, RP11-777B9.4, ARMC10, RP11-597G23.1, RP3-476K8.4, ZNF157, AGPS-DT, HSP90AB6P, SEPTIN7P7, BCL2L15, RP1-3E10.2, AC009502.1, AC005281.1, ZNF793, LRRC57, NSRP1, THAP12P2, RPS19, RAD9A, DSE, RPL39L, GDPGP1,
OPHN1, KRTAP9-6, C2orf80, PCDHGA10, RP11-542E6.3, RPLP1P11, VPS35P1, CTD-2550O8.5, RP11-392C20.1, LRTOMT, RPL36A-HNRNPH2, LRRFIP1P1, PCDHB1, RPS20P22, CYP4F8, RP4-775C13.1, EFCAB5, UBBP3, SPACA9, RPL34, SPINK9, TRIM72, C2orf81, TMEM145, RP11-473P24.2,
IAPP, TMEM130, PCDHA9, CYP3A43, AC005176.2, WNT9B, CNOT6LP1, C1DP2, GPR82, HNRNPA1P40, CEACAM22P, AGBL4, H3-5, RP11-531F16.3, SLC52A1, ZC3H8, PSMD10P2, MOGAT3, LYRM7, MEIOC, CNNM2, TRIM16L, MOG, CHST5, HNRNPKP3,
CNDP1, HSPD1P3, AC005363.9, EIF3EP2, C12orf43, RP5-859M6.1, RPL10P1, AC005795.1, MPIG6B, TCEA1P3, CREG2, COPS7B, ATAD3C, RP11-123M21.2, RBMX2P3, PCDHA10, BCL11A, AC092638.2, LRRC37A5P, CYP27C1, RP11-744D14.1, CACNG2, PPP1R2P5, RP11-307A17.2, HSPD1P8,
RPLP0P2, AP000568.2, CTD-2014N11.1, RP11-543E8.2, VDAC1P2, RPS23P7, TRMT10B, ZBTB8B, FAM133DP, PDE6A, SMIM31, RP3-510O8.3, RP11-265D20.1, ZNF554, DDTL, GPR12, LMNTD1, CCDC158, RTBDN, ARHGAP42P4, PIN4P1, HDIP1, SYT17, CNOT4, GABRG3,
FBXO48, PSMC1P8, RP11-147K6.2, RP11-49K24.6, FUT2BP, IFT22, BRD7P5, RNFT2, TMCO5B, ZNF713, PRR27, RP11-294O2.1, ZBTB8A, ZNF674, RP3-339A18.3, HNRNPA1P46, RP11-574M7.2, CATSPERG, RP11-644F5.10, AC004019.10, CTC-661I16.2, RP11-666O2.5, TMEM52B, PABPC3, CTD-2542C24.2

Transcription factor: TERB1 (telomere repeat binding bouquet formation protein 1)
